Kinase: EIF2AK1 (eukaryotic translation initiation factor 2 alpha kinase 1)
Organism: Homo sapiens
Source: KEA3, prePPI library
Content: binding partners predicted by PrePPI

Interacting proteins (500):
ABI1, ABL1, ACACA, ACVR1B, ACVR2A, ADRB2, AGO1, AGO2, AGO3, AGO4, AHSP, AIDA, AKT1, AKT2, AKT3, ALAD, ALAS1, ALAS2, ALK, ANAPC4, ANAPC5, AP2A1, AP2B1, AP2M1, APC,
APP, AR, ARAF, ARRB2, ATM, ATR, AURKA, AXIN1, BABAM1, BABAM2, BAP1, BARD1, BCCIP, BCR, BECN1, BLVRA, BLVRB, BMPR1A, BMPR2, BOLL, BRCA1, BTRC, BUB1B, CAD, CALR,
CAMK1, CAMK2A, CAMK2B, CAMKK2, CAPN1, CAPRIN1, CASP3, CAT, CCNA2, CCNB1, CCNC, CCND1, CCND3, CCNE1, CCNG1, CD28, CDC27, CDC37, CDK1, CDK10, CDK11B, CDK12, CDK2, CDK4, CDK5,
CDK6, CDKL5, CDKN2A, CHEK1, CHEK2, CHUK, CIAO1, CIT, CLK3, CLK4, CLN3, COG7, COX10, COX15, CPOX, CRKL, CSK, CSNK1A1, CSNK1D, CSNK1E, CSNK1G2, CSNK2A1, CSNK2A2, CSNK2A3, CSNK2B,
CTBP1, CTIF, CTNNB1, CUL1, CUL4A, DAPK1, DAPK3, DDX1, DELE1, DENR, DHX9, DNAJA3, DNMT1, DYRK1A, DYRK1B, DYRK4, EEF2, EEF2K, EGFR, EIF1, EIF1B, EIF2A, EIF2AK1, EIF2AK2, EIF2AK3,
EIF2AK4, EIF2B1, EIF2B2, EIF2B3, EIF2B4, EIF2B5, EIF2D, EIF2S1, EIF2S2, EIF3A, EIF3B, EIF3C, EIF3D, EIF3E, EIF3F, EIF3G, EIF3H, EIF3I, EIF3J, EIF3K, EIF3M, EIF4A2, EIF4A3, EIF4B, EIF4E2,
EIF4EBP1, EIF4EBP2, EIF4G1, EIF4G2, EIF4G3, EIF4H, EIF5, EIF5B, ELAVL1, ELP2, EP300, EPO, EPRS1, ERBB2, ERN1, ESR1, FASLG, FBXO7, FECH, FEM1A, FER, FLNA, FMR1, FOXO1, FRK,
FXN, FXR1, FYN, GCN1, GLYR1, GMPS, GPS2, GRB2, GRK1, GRK2, GRK5, GRK6, GSK3A, GSK3B, GSPT1, GTF2B, H2AX, HACD3, HAGH, HDAC1, HDAC3, HDAC6, HDGF, HGS, HIPK1,
HIPK2, HIPK3, HMBS, HMOX1, HMOX2, HNF1A, HNRNPU, HPX, HSP90AA1, HSP90AB1, HSPA4, HSPA5, HSPA8, HSPB1, IBA57, IBTK, IGF1R, IGF2BP1, IGF2BP2, IGF2BP3, IGFBP5, IKBKB, IKBKE, ILK, INHA,
INHBA, INPP5D, INPPL1, INSR, INSRR, IRAK1, IRAK3, IREB2, IRS1, JAK2, JUN, KALRN, KARS1, KIT, LARS1, LATS1, LIG4, LIMK1, LIMK2, LMTK1, LMTK2, LMTK3, LRRK2, LYN, MAD2L1,
MAGOH, MAP2K1, MAP2K3, MAP2K5, MAP3K1, MAP3K10, MAP3K11, MAP3K12, MAP3K13, MAP3K2, MAP3K20, MAP3K21, MAP3K3, MAP3K4, MAP3K5, MAP3K6, MAP3K7, MAP3K9, MAP4K1, MAP4K2, MAP4K5, MAPK1, MAPK14, MAPK15, MAPK3,
MAPK6, MAPK7, MAPKAPK2, MAPKAPK5, MARK2, MARK3, MASTL, MDM2, MED1, MELK, MEN1, MKNK1, MKNK2, MMAB, MRE11, MTIF2, MTIF3, MTOR, MYO3A, NBN, NCBP1, NCBP2, NCK1, NCK2, NCOR1,
NDFIP2, NEK11, NEK2, NEK3, NFE2L1, NFKB1, NFKBIA, NLK, NPM1, NPR1, NR1H2, NRBP1, NTRK3, OXSR1, PA2G4, PABPC1, PAICS, PAIP1, PAIP2, PAIP2B, PAK1, PAK2, PAK4, PARP1, PCBP2,
PDGFRA, PDGFRB, PDPK1, PHIP, PHKG2, PIK3CA, PIM1, PIN1, PKN1, PKN3, PLK1, PLS3, PML, POLR3C, PPARGC1A, PPOX, PPP2CA, PPP2R1A, PRDX1, PRG3, PRKAA1, PRKAB1, PRKACA, PRKACB, PRKAG1,
PRKAR1A, PRKAR1B, PRKAR2A, PRKAR2B, PRKCA, PRKCB, PRKCD, PRKCE, PRKCG, PRKCI, PRKCQ, PRKCZ, PRKD1, PRKD3, PRKDC, PRKG1, PSMA3, PSMB2, PSMD1, PSMD10, PSMD11, PSMD13, PSMD2, PSMD3, PSMD4,
PSME3, PSMF1, PTK2, PTK2B, PTPA, PTPN11, RAD23A, RAD50, RAF1, RAPGEF3, RB1, RBBP4, RBL1, RBL2, RELA, RIPK1, RIPK2, RNF10, ROCK2, RPL13A, RPL19, RPL23A, RPL27A, RPL5, RPS11,
RPS17, RPS3, RPS3A, RPS4X, RPS5, RPS6KA1, RPS6KA3, RPS6KB1, RPS6KB2, RPS6KC1, RSAD1, RTN4, RXRA, SCYL1, SCYL2, SERBP1, SFN, SHC1, SIN3A, SIRT1, SLC25A38, SLC25A39, SMAD3, SMG5, SNCA,
SND1, SOCS1, SOCS3, SPEG, SPTA1, SQSTM1, SRC, SRP14, SRP9, SRPK2, STAT1, STAT3, STAT5A, STAT5B, STK11, STK24, STK25, STK3, STK4, STK40, STRADA, STRADB, SUCLA2, SYK, TAF1,
TAOK2, TAOK3, TARS1, TESK1, TGFBR1, TIA1, TICRR, TMEM14C, TNF, TNIK, TNK1, TNK2, TNRC6A, TOR1AIP1, TP53, TPI1, TRAF2, TRAF4, TRAF6, TRIB3, TRIM24, TRIM28, TRMT6, TRPM7, TSC1,
TSC2, TSSK6, TTK, UBE2D1, UGT1A1, UHMK1, ULK1, ULK3, UROD, UROS, USP39, VARS1, VCP, VHL, VRK1, VRK2, YBX1, YBX2, YES1, YWHAB, YWHAE, YWHAG, YWHAQ, YWHAZ, ZAP70
